GO0006094 gluconeogenesis
Mus musculus, miEAA, miRWalk GO mature

microRNAs (6):
mmu-miR-24-3p, mmu-miR-103-3p, mmu-miR-206-3p, mmu-miR-30e-5p, mmu-miR-124-3p, mmu-miR-301b-3p
